DOCK5
Homo sapiens, Harmonizome dataset NURSA Protein-Protein Interactions

dedicator of cytokinesis 5.  (NCBI Entrez Gene Database, 80005)

Link: http://www.ncbi.nlm.nih.gov/gene/80005
Set type: interacting protein
Association: protein-protein associations by co-occurrence of proteins in complexes recovered using IP-MS
Measurement: protein complex by immuno-precipitation followed by mass spectrometry

Genes (8):
ACLY, BYSL, DDHD2, ADAMTS10, CIZ1, RRP12, CA9, QARS
